# hsa-miR-515-3p

Organism: Homo sapiens
Source: Harmonizome dataset TargetScan Predicted Conserved microRNA Targets
Set type: microRNA
Association: target gene-microRNA associations predicted using conserved miRNA seed sequences
Measurement: association by computational motif search

Genes (219):
FGFR1, FEZF1, CACNA1D, RNF43, BCLAF3, HPCAL4, ZNRF3, HSP90AA1, PLEKHF2, ACBD3, LRRC31, THBS3, SYT1, DLG2, CR2, SSTR1, C1QTNF2, MTRF1L, GABBR2, TLK2, GJC1, NR1D2, LDLRAD2, SOX4, LARP4B,
MYO5A, IGSF10, PAG1, ZSCAN20, CDKN1B, ARL4A, DCUN1D3, SLC6A15, BAZ1B, AGO1, SMARCAD1, DNAJB4, SHOX2, BCL11A, PAFAH1B2, DOCK4, PPP1R37, MBLAC2, RBIS, XRN1, SEMA5A, CAPRIN1, CEMIP2, UBE2V2, GDAP1,
ZNF280B, CYB561D1, DLL1, FOXF1, ZFYVE26, F2R, NPAS2, CS, RCBTB2, FAT2, ARHGAP20, HMGB3, MRTFB, PAFAH1B1, GGCX, TENM3, ERAP1, EPHA7, SERP1, METTL8, CBLL1, COX11, CD274, SMC1A, ZFP3,
QKI, DPYSL5, MOCS1, ZSWIM6, RORA, DNAJC16, CAB39, ZBTB20, BICD2, SUN1, DUSP3, ST6GALNAC6, KCNJ11, DNAJC11, FBXO21, NR4A2, HOGA1, PRKD3, NANOS1, DPF3, WAC, HSF5, PTPN3, TTC28, PTGER2,
RETREG2, ATG14, MEF2A, TNRC6B, CLOCK, PGAP4, GALE, SLC25A53, PGM1, CDH4, PDE5A, YPEL4, EPB41, CFTR, UQCC1, IL25, ELF5, RIOK1, NAMPT, NEDD4L, C8orf44-SGK3, SGK3, MBOAT2, GIGYF1, ANK3,
TMEM168, TTYH1, PFN2, ECE1, KIAA1671, RABGAP1, APC, CISD3, UBE3C, IGDCC4, GATAD2B, BTBD3, BCOR, PDRG1, PNOC, MACC1, HIF3A, MEGF8, DYRK2, KSR1, CASC3, RPS6KA3, IRF2BP2, XPR1, ZBTB7A,
ARHGEF12, CORO1C, TXLNA, C11orf87, KAT6A, RHOV, WIPF2, MMP19, TRAF4, SLC30A7, MYOCD, CCNT2, MAPK1IP1L, KLHL6, SP1, MBD6, WNK3, TMEM248, IGSF1, MTDH, MCF2L, SV2B, IFFO2, TRIM9, SECISBP2L,
RAPGEF3, SOX11, UBASH3B, ZKSCAN1, ZNF24, TCAF2, RNF144B, PPM1A, ZNF618, ZFAND5, FBXL20, DICER1, RUNX1, ZDHHC22, BCL11B, NFIA, PRKCE, NOL4L, MLLT6, BBX, LGALSL, CDH6, SEC62, LYPD6, PLEKHA8,
CBX5, ABL2, BAZ2A, SENP5, PLCXD3, RAB3B, USP46, LRTOMT, ATXN1, VEZF1, CSNK1G1, STK4, LYRM2, SLC12A5, PLEKHA6, PI15, FMNL3, CNOT6L, NTN1

Link: http://www.targetscan.org/cgi-bin/targetscan/vert_70/targetscan.cgi?mirg=hsa-miR-515-3p
